GO term: mannose:sodium symporter activity
Species: Homo sapiens
Database: Gene Ontology annotations
Description: Enables the transfer of a solute or solutes from one side of a membrane to the other according to the reaction: D-mannose(out) + Na+(out) = D-mannose(in) + Na+(in).
Identifier: GO:0140929
Parent terms: is a carbohydrate:monoatomic cation symporter activity; is a solute:sodium symporter activity; is a mannose transmembrane transporter activity
Aspect: molecular function
Evidence codes: IBA biological aspect of ancestor; IDA direct assay; IEA electronic annotation

Genes annotated directly (1):
- SLC5A10 (solute carrier family 5 member 10): enables, IDA PMID:22212718; IDA PMID:24573086; IBA; IEA
